# PMC9528698-NIHMS1835045-supplement-Supp Table 27 10.Xlsx-Control TTN-Gene TTN

Organism: Homo sapiens
Source: Enrichr library Rummagene kinases
Set type: gene sets mined from supplementary tables of open-access papers
Resource: https://rummagene.com/

Genes (137):
- ADAMTS4 (ADAM metallopeptidase with thrombospondin type 1 motif 4)
- THBS4 (thrombospondin 4)
- EPB41L1 (erythrocyte membrane protein band 4.1 like 1)
- GABBR2 (gamma-aminobutyric acid type B receptor subunit 2)
- KANK3 (KN motif and ankyrin repeat domains 3)
- ANGPT2 (angiopoietin 2)
- DENND2A (DENN domain containing 2A)
- TIMP1 (TIMP metallopeptidase inhibitor 1)
- ITPRID1 (ITPR interacting domain containing 1)
- SNCG (synuclein gamma)
- CSF1R (colony stimulating factor 1 receptor)
- IFITM3 (interferon induced transmembrane protein 3)
- SEC24D (SEC24 homolog D, COPII component)
- FAR2 (fatty acyl-CoA reductase 2)
- SDC2 (syndecan 2)
- NHSL2 (NHS like 2)
- SH3PXD2A (SH3 and PX domains 2A)
- URM1 (ubiquitin related modifier 1)
- RACK1 (receptor for activated C kinase 1)
- ADA (adenosine deaminase)
- NOTCH3 (notch receptor 3)
- STEAP4 (STEAP4 metalloreductase)
- ZNF521 (zinc finger protein 521)
- PLA2G2A (phospholipase A2 group IIA)
- CAVIN3 (caveolae associated protein 3)
- GRIN3A (glutamate ionotropic receptor NMDA type subunit 3A)
- SLC25A39 (solute carrier family 25 member 39)
- OLFM2 (olfactomedin 2)
- ACTB (actin beta)
- SLC2A4 (solute carrier family 2 member 4)
- COL6A2 (collagen type VI alpha 2 chain)
- SH3GL2 (SH3 domain containing GRB2 like 2, endophilin A1)
- GUCY1A2 (guanylate cyclase 1 soluble subunit alpha 2)
- TBX3 (T-box transcription factor 3)
- CLSTN2 (calsyntenin 2)
- BMX (BMX non-receptor tyrosine kinase)
- ETS1 (ETS proto-oncogene 1, transcription factor)
- SH2D3C (SH2 domain containing 3C)
- ADAMTS9 (ADAM metallopeptidase with thrombospondin type 1 motif 9)
- MGP (matrix Gla protein)
- ADAMTS6 (ADAM metallopeptidase with thrombospondin type 1 motif 6)
- RPLP0P6 (ribosomal protein lateral stalk subunit P0 pseudogene 6)
- MEST (mesoderm specific transcript)
- GPAT2 (glycerol-3-phosphate acyltransferase 2, mitochondrial)
- COL27A1 (collagen type XXVII alpha 1 chain)
- ENPEP (glutamyl aminopeptidase)
- RPSA2 (ribosomal protein SA 2)
- NID2 (nidogen 2)
- CHSY1 (chondroitin sulfate synthase 1)
- SMC1B (structural maintenance of chromosomes 1B)
- PDE7B (phosphodiesterase 7B)
- PTP4A3 (protein tyrosine phosphatase 4A3)
- DDX21 (DExD-box helicase 21)
- NALF1 (NALCN channel auxiliary factor 1)
- LAMA4 (laminin subunit alpha 4)
- RNF212B (ring finger protein 212B)
- CCL2 (C-C motif chemokine ligand 2)
- PLXDC1 (plexin domain containing 1)
- GGT5 (gamma-glutamyltransferase 5)
- FHL2 (four and a half LIM domains 2)
- MCFD2 (multiple coagulation factor deficiency 2, ER cargo receptor complex subunit)
- RPLP0 (ribosomal protein lateral stalk subunit P0)
- CCDC124 (coiled-coil domain containing 124)
- PLEKHG3 (pleckstrin homology and RhoGEF domain containing G3)
- SREBF1 (sterol regulatory element binding transcription factor 1)
- TNFRSF1B (TNF receptor superfamily member 1B)
- TNFRSF19 (TNF receptor superfamily member 19)
- SLC25A5 (solute carrier family 25 member 5)
- IFITM2 (interferon induced transmembrane protein 2)
- ISYNA1 (inositol-3-phosphate synthase 1)
- RUNX1 (RUNX family transcription factor 1)
- MYH6 (myosin heavy chain 6)
- ATP1B3 (ATPase Na+/K+ transporting subunit beta 3)
- IL18R1 (interleukin 18 receptor 1)
- EGLN1 (egl-9 family hypoxia inducible factor 1)
- SYNGAP1 (synaptic Ras GTPase activating protein 1)
- ST3GAL5 (ST3 beta-galactoside alpha-2,3-sialyltransferase 5)
- RPL7A (ribosomal protein L7a)
- MSC (musculin)
- RPSA (ribosomal protein SA)
- FAM13C (family with sequence similarity 13 member C)
- OR2F2 (olfactory receptor family 2 subfamily F member 2)
- LRP4 (LDL receptor related protein 4)
- MYL6 (myosin light chain 6)
- RPS7 (ribosomal protein S7)
- TEX14 (testis expressed 14, intercellular bridge forming factor)
- APOE (apolipoprotein E)
- PDGFRB (platelet derived growth factor receptor beta)
- PI15 (peptidase inhibitor 15)
- PTMA (prothymosin alpha)
- CFD (complement factor D)
- NEURL1 (neuralized E3 ubiquitin protein ligase 1)
- CDH20 (cadherin 20)
- ACTG1 (actin gamma 1)
- LIPI (lipase I)
- NAV1 (neuron navigator 1)
- ENPP1 (ectonucleotide pyrophosphatase/phosphodiesterase 1)
- PNRC1 (proline rich nuclear receptor coactivator 1)
- HIC1 (HIC ZBTB transcriptional repressor 1)
- IGFBP5 (insulin like growth factor binding protein 5)
- NRGN (neurogranin)
- COL5A3 (collagen type V alpha 3 chain)
- ACER2 (alkaline ceramidase 2)
- RPL13A (ribosomal protein L13a)
- OAF (out at first homolog)
- COPG2 (coat protein complex I subunit gamma 2)
- TP53I11 (tumor protein p53 inducible protein 11)
- MKRN3 (makorin ring finger protein 3)
- AGT (angiotensinogen)
- SERPINE3 (serpin family E member 3)
- PDE10A (phosphodiesterase 10A)
- OSMR (oncostatin M receptor)
- SMC6 (structural maintenance of chromosomes 6)
- MCC (MCC regulator of Wnt signaling pathway)
- NCAM2 (neural cell adhesion molecule 2)
- COXFA4L2 (cytochrome c oxidase hypoxia associated subunit FA4L2)
- REV3L (REV3 like, DNA directed polymerase zeta catalytic subunit)
- PTPRO (protein tyrosine phosphatase receptor type O)
- NRIP2 (nuclear receptor interacting protein 2)
- ABCC9 (ATP binding cassette subfamily C member 9)
- TNFRSF1A (TNF receptor superfamily member 1A)
- CD63 (CD63 molecule)
- MT-ND2 (mitochondrially encoded NADH dehydrogenase 2)
- CRISPLD2 (cysteine rich secretory protein LCCL domain containing 2)
- TGFBI (transforming growth factor beta induced)
- MEP1B (meprin A subunit beta)
- APOD (apolipoprotein D)
- OR2F1 (olfactory receptor family 2 subfamily F member 1)
- XPO5 (exportin 5)
- SOCS5 (suppressor of cytokine signaling 5)
- C3 (complement C3)
- SAMD1 (sterile alpha motif domain containing 1)
- NGF (nerve growth factor)
- KCNJ8 (potassium inwardly rectifying channel subfamily J member 8)
- MGST1 (microsomal glutathione S-transferase 1)
- SERPINF1 (serpin family F member 1)
- FAM110B (family with sequence similarity 110 member B)

Study: PMC9528698
